# adult foregut

Organism: Drosophila melanogaster
Source: Alliance of Genome Resources curated wild-type expression

Anterior-most region of the adult alimentary canal. It consists (from anterior to posterior) of the posterior the pharynx (cibarium), esophagus, the crop, the stomodeal valve and part of the proventriculus.

Genes expressed here (2):
- Egfr (Epidermal growth factor receptor): (pupal stage, RNA in situ) PMID:1674921
- Gr43a (Gustatory receptor 43a): (adult stage, in situ reporter) PMID:23178127

Further genes annotated to more specific terms (56):
- Obp56e (Odorant-binding protein 56e)
- Mcr (Macroglobulin complement-related)
- ChAT (Choline acetyltransferase)
- Eaat2 (Excitatory amino acid transporter 2)
- AstA-R2 (Allatostatin A receptor 2)
- Gr28b (Gustatory receptor 28b)
- pros (prospero)
- Ir11a (Ionotropic receptor 11a)
- Poxn (Pox neuro)
- Gr22e (Gustatory receptor 22e)
- TyrRII (Tyramine receptor II)
- MsrA (Methionine sulfoxide reductase A)
- Dh31-R (Diuretic hormone 31 Receptor)
- alphaTub84B (alpha-Tubulin at 84B)
- sNPF-R (short neuropeptide F receptor)
- Gr32a (Gustatory receptor 32a)
- Gr64f (Gustatory receptor 64f)
- Tmc (Transmembrane channel-like)
- Gr23a (Gustatory receptor 23a)
- Mhc (Myosin heavy chain)
- e (ebony)
- Gr28a (Gustatory receptor 28a)
- Ir7a (Ionotropic receptor 7a)
- RtGEF (Rho-type guanine nucleotide exchange factor)
- Ir25a (Ionotropic receptor 25a)
- Lgr3 (Leucine-rich repeat-containing G protein-coupled receptor 3)
- Gr64d (Gustatory receptor 64d)
- Thor (thor)
- Tep2 (Thioester-containing protein 2)
- nrv1 (nervana 1)
- Obp19d (Odorant-binding protein 19d)
- drd (drop dead)
- NPFR (Neuropeptide F receptor)
- Tdc2 (Tyrosine decarboxylase 2)
- Gr93d (Gustatory receptor 93d)
- AstC (Allatostatin C)
- dsx (doublesex)
- hry (hairy)
- lncRNA:sphinx (long non-coding RNA:sphinx)
- Obp56b (Odorant-binding protein 56b)
- MsR1 (Myosuppressin receptor 1)
- Obp19c (Odorant-binding protein 19c)
- Gr66a (Gustatory receptor 66a)
- Lk (Leucokinin)
- Hmgcr (HMG Coenzyme A reductase)
- Ms (Myosuppressin)
- Gr57a (Gustatory receptor 57a)
- MsR2 (Myosuppressin receptor 2)
- Gr2a (Gustatory receptor 2a)
- Lgr4 (Leucine-rich repeat-containing G protein-coupled receptor 4)
- Tep4 (Thioester-containing protein 4)
- Tep3 (Thioester-containing protein 3)
- Gr22b (Gustatory receptor 22b)
- Pdfr (Pigment-dispersing factor receptor)
- how (held out wings)
- Desi (Desiccate)

Identifier: FBbt:00003127
Parent terms: is a foregut; is a anterior ectoderm derivative; part of adult gut
Child terms with annotated genes: adult pharynx (29); adult esophagus (7); crop (21)
